Organism: Homo sapiens
Source: Enrichr library Orphanet Augmented 2021
Set type: genes associated with a disease
Resource: http://www.orphadata.org/

Genes (101):
- AAMP (angio associated migratory cell protein)
- ABCB8 (ATP binding cassette subfamily B member 8)
- ABCF3 (ATP binding cassette subfamily F member 3)
- ACADVL (acyl-CoA dehydrogenase very long chain)
- ACO2 (aconitase 2)
- ACTR1B (actin related protein 1B)
- AGAP3 (ArfGAP with GTPase domain, ankyrin repeat and PH domain 3)
- ALDH4A1 (aldehyde dehydrogenase 4 family member A1)
- ANAPC2 (anaphase promoting complex subunit 2)
- ARFGAP1 (ARF GTPase activating protein 1)
- B4GAT1 (beta-1,4-glucuronyltransferase 1)
- CACFD1 (calcium channel flower domain containing 1)
- CFAP410 (cilia and flagella associated protein 410)
- CHPF (chondroitin polymerizing factor)
- CLUH (CLUH binding protein of NUMT mRNA)
- COQ9 (coenzyme Q9)
- DVL1 (dishevelled segment polarity protein 1)
- ECHS1 (enoyl-CoA hydratase, short chain 1)
- ECSIT (ECSIT signaling integrator)
- ENTPD6 (ectonucleoside triphosphate diphosphohydrolase 6)
- ERI3 (ERI1 exoribonuclease family member 3)
- ESRRA (estrogen related receptor alpha)
- FASTK (Fas activated serine/threonine kinase)
- FBXO31 (F-box protein 31)
- GORASP1 (golgi reassembly stacking protein 1)
- GPS1 (G protein pathway suppressor 1)
- GRINA (glutamate ionotropic receptor NMDA type subunit associated protein 1)
- HACL2 (2-hydroxyacyl-CoA lyase 2)
- HECTD3 (HECT domain E3 ubiquitin protein ligase 3)
- HS6ST1 (heparan sulfate 6-O-sulfotransferase 1)
- IGSF8 (immunoglobulin superfamily member 8)
- IPO13 (importin 13)
- IRF2BP1 (interferon regulatory factor 2 binding protein 1)
- ITPKC (inositol-trisphosphate 3-kinase C)
- KAT2A (lysine acetyltransferase 2A)
- LMF2 (lipase maturation factor 2)
- LRRC14 (leucine rich repeat containing 14)
- LSS (lanosterol synthase)
- LZTR1 (leucine zipper like post translational regulator 1)
- MANBAL (mannosidase beta like)
- MLF2 (myeloid leukemia factor 2)
- MOGS (mannosyl-oligosaccharide glucosidase)
- MRPS26 (mitochondrial ribosomal protein S26)
- MTCH1 (mitochondrial carrier 1)
- MUL1 (mitochondrial E3 ubiquitin protein ligase 1)
- MUS81 (MUS81 structure-specific endonuclease subunit)
- NAGLU (N-acetyl-alpha-glucosaminidase)
- NAXD (NAD(P)HX dehydratase)
- NDUFV1 (NADH:ubiquinone oxidoreductase core subunit V1)
- NEURL4 (neuralized E3 ubiquitin protein ligase 4)
- NFE2L1 (NFE2 like bZIP transcription factor 1)
- PEX5 (peroxisomal biogenesis factor 5)
- PGAP3 (post-GPI attachment to proteins phospholipase 3)
- POFUT2 (protein O-fucosyltransferase 2)
- POLDIP2 (DNA polymerase delta interacting protein 2)
- POLRMT (RNA polymerase mitochondrial)
- POR (cytochrome p450 oxidoreductase)
- PTGES2 (prostaglandin E synthase 2)
- RAB40C (RAB40C, member RAS oncogene family)
- RCC1L (RCC1 like)
- REPIN1 (replication initiator 1)
- RETSAT (retinol saturase)
- RING1 (ring finger protein 1)
- RMDN3 (regulator of microtubule dynamics 3)
- RNF185 (ring finger protein 185)
- RSAD1 (radical S-adenosyl methionine domain containing 1)
- RUSF1 (RUS family member 1)
- RXRB (retinoid X receptor beta)
- SCAP (SREBF chaperone)
- SCRN2 (secernin 2)
- SEC24C (SEC24 homolog C, COPII component)
- SELENOO (selenoprotein O)
- SKIC2 (SKI2 subunit of superkiller complex)
- SLC25A25 (solute carrier family 25 member 25)
- SLC33A2 (solute carrier family 33 member 2)
- SLC35B2 (solute carrier family 35 member B2)
- SLC39A7 (solute carrier family 39 member 7)
- SLC41A3 (solute carrier family 41 member 3)
- SPATA20 (spermatogenesis associated 20)
- TAB1 (TGF-beta activated kinase 1 (MAP3K7) binding protein 1)
- TAF1C (TATA-box binding protein associated factor, RNA polymerase I subunit C)
- TAF6L (TATA-box binding protein associated factor 6 like)
- TEF (TEF transcription factor, PAR bZIP family member)
- TMEM129 (transmembrane protein 129, E3 ubiquitin ligase)
- TMEM205 (transmembrane protein 205)
- TMEM259 (transmembrane protein 259)
- TNFAIP1 (TNF alpha induced protein 1)
- TPRN (taperin)
- TRPC4AP (transient receptor potential cation channel subfamily C member 4 associated protein)
- TSPAN17 (tetraspanin 17)
- UCKL1 (uridine-cytidine kinase 1 like 1)
- URGCP (upregulator of cell proliferation)
- USP19 (ubiquitin specific peptidase 19)
- USP5 (ubiquitin specific peptidase 5)
- VPS52 (VPS52 subunit of GARP complex)
- WDR24 (WD repeat domain 24)
- WDR5 (WD repeat domain 5)
- WDR6 (WD repeat domain 6)
- ZFYVE27 (zinc finger FYVE-type containing 27)
- ZNF446 (zinc finger protein 446)
- ZNF513 (zinc finger protein 513)

Gene set: NAD(P)HX dehydratase deficiency ORPHA:555402
